# KRT7-AS

Organism: Homo sapiens
Source: Enrichr library lncHUB lncRNA Co-Expression
Set type: genes whose expression correlates most with the named gene across public RNA-seq samples
Resource: https://amp.pharm.mssm.edu/lnchub/

Genes (100):
- ACOXL (acyl-CoA oxidase like)
- ACP6 (acid phosphatase 6, lysophosphatidic)
- ADIRF (adipogenesis regulatory factor)
- ALOX5 (arachidonate 5-lipoxygenase)
- ALS2CL (ALS2 C-terminal like)
- ANKRD65 (ankyrin repeat domain 65)
- ARHGAP23 (Rho GTPase activating protein 23)
- ASCC2 (activating signal cointegrator 1 complex subunit 2)
- B3GALT4 (beta-1,3-galactosyltransferase 4)
- BCAT2 (branched chain amino acid transaminase 2)
- BICDL2 (BICD family like cargo adaptor 2)
- BTBD16 (BTB domain containing 16)
- C19orf33 (chromosome 19 open reading frame 33)
- CAPN1 (calpain 1)
- CATSPER1 (cation channel sperm associated 1)
- CCDC12 (coiled-coil domain containing 12)
- CDC42BPG (CDC42 binding protein kinase gamma)
- CLDN4 (claudin 4)
- CLIC3 (CLIC family member 3)
- CLMB (calcimembrin)
- CNKSR1 (connector enhancer of kinase suppressor of Ras 1)
- CNNM2 (cyclin and CBS domain divalent metal cation transport mediator 2)
- CYP4B1 (cytochrome P450 family 4 subfamily B member 1)
- CYTH2 (cytohesin 2)
- DENND2D (DENN domain containing 2D)
- DHRS2 (dehydrogenase/reductase 2)
- EPS8L1 (EPS8 signaling adaptor L1)
- EVPL (envoplakin)
- GDPD3 (glycerophosphodiester phosphodiesterase domain containing 3)
- ID1 (inhibitor of DNA binding 1)
- IFT20 (intraflagellar transport 20)
- IRF3 (interferon regulatory factor 3)
- KDF1 (keratinocyte differentiation factor 1)
- KRT19 (keratin 19)
- KRT7 (keratin 7)
- KRTAP5-9 (keratin associated protein 5-9)
- LYPLA2 (lysophospholipase 2)
- MBOAT7 (membrane bound acylglycerophosphatidylinositol O-acyltransferase MBOAT7)
- MKRN2OS (MKRN2 opposite strand)
- MPZL2 (myelin protein zero like 2)
- NECTIN4 (nectin cell adhesion molecule 4)
- NT5C2 (5'-nucleotidase, cytosolic II)
- PADI3 (peptidyl arginine deiminase 3)
- PALM3 (paralemmin 3)
- PAQR7 (progestin and adipoQ receptor family member 7)
- PLA2G2F (phospholipase A2 group IIF)
- PLEKHN1 (pleckstrin homology domain containing N1)
- PPARG (peroxisome proliferator activated receptor gamma)
- PPP1R13L (protein phosphatase 1 regulatory subunit 13 like)
- PPP1R37 (protein phosphatase 1 regulatory subunit 37)
- PRRG2 (proline rich and Gla domain 2)
- PSCA (prostate stem cell antigen)
- PTPRU (protein tyrosine phosphatase receptor type U)
- PWWP2B (PWWP domain containing 2B)
- RAB25 (RAB25, member RAS oncogene family)
- RECQL5 (RecQ like helicase 5)
- S100A11 (S100 calcium binding protein A11)
- S100A6 (S100 calcium binding protein A6)
- S100P (S100 calcium binding protein P)
- SDC4 (syndecan 4)
- SERINC2 (serine incorporator 2)
- SH2D3A (SH2 domain containing 3A)
- SH2D4A (SH2 domain containing 4A)
- SH3GLB2 (SH3 domain containing GRB2 like, endophilin B2)
- SHISA5 (shisa family member 5)
- SNCG (synuclein gamma)
- SNX31 (sorting nexin 31)
- SPINT1 (serine peptidase inhibitor, Kunitz type 1)
- SPINT2 (serine peptidase inhibitor, Kunitz type 2)
- SPMIP8 (sperm microtubule inner protein 8)
- SSH3 (slingshot protein phosphatase 3)
- SYT8 (synaptotagmin 8)
- SYTL1 (synaptotagmin like 1)
- TACSTD2 (tumor associated calcium signal transducer 2)
- TBC1D3 (TBC1 domain family member 3)
- TBC1D3C (TBC1 domain family member 3C)
- TBC1D3D (TBC1 domain family member 3D)
- TBC1D3F (TBC1 domain family member 3F)
- TBC1D3G (TBC1 domain family member 3G)
- TBC1D3H (TBC1 domain family member 3H)
- TBC1D3I (TBC1 domain family member 3I)
- TBC1D3K (TBC1 domain family member 3K)
- TBC1D3L (TBC1 domain family member 3L)
- TBX6 (T-box transcription factor 6)
- TINAGL1 (tubulointerstitial nephritis antigen like 1)
- TMC4 (transmembrane channel like 4)
- TMEM184A (transmembrane protein 184A)
- TMEM265 (transmembrane protein 265)
- TNFAIP2 (TNF alpha induced protein 2)
- TNFRSF21 (TNF receptor superfamily member 21)
- TRAK1 (trafficking kinesin protein 1)
- TRIP10 (thyroid hormone receptor interactor 10)
- TSTD1 (thiosulfate sulfurtransferase like domain containing 1)
- UPK1A (uroplakin 1A)
- UPK1B (uroplakin 1B)
- UPK2 (uroplakin 2)
- UPK3A (uroplakin 3A)
- VAMP8 (vesicle associated membrane protein 8)
- VGLL1 (vestigial like family member 1)
- VSIG2 (V-set and immunoglobulin domain containing 2)
